Organism: Homo sapiens
Source: miEAA, miRPathDB Reactome mature

microRNAs (1):
- hsa-miR-124-3p

microRNA set: Netrin mediated repulsion signals
